Organism: Homo sapiens
Source: Harmonizome dataset Pathway Commons Protein-Protein Interactions
Set type: interacting protein
Association: protein-protein associations from low-throughput or high-throughput protein-protein interaction data
Measurement: association by data aggregation

Genes (7):
- ELAVL1 (ELAV like RNA binding protein 1)
- HDAC3 (histone deacetylase 3)
- TOLLIP (toll interacting protein)
- HDAC2 (histone deacetylase 2)
- HDAC5 (histone deacetylase 5)
- HDAC1 (histone deacetylase 1)
- SOX2 (SRY-box transcription factor 2)

Gene list: TBX3
T-box 3. This gene is a member of a phylogenetically conserved family of genes that share a common DNA-binding domain, the T-box. T-box genes encode transcription factors involved in the regulation of developmental processes. This protein is a transcriptional repressor and is thought to play a role in the anterior/posterior axis of the tetrapod forelimb. Mutations in this gene cause ulnar-mammary syndrome, affecting limb, apocrine gland, tooth, hair, and genital development. Alternative splicing of this gene results in three transcript variants encoding different isoforms; however, the full length nature of one variant has not been determined. [provided by RefSeq, Jul 2008] (NCBI Entrez Gene Database, 6926)
Link: http://www.ncbi.nlm.nih.gov/gene/6926
